Organism: Homo sapiens
Source: MSigDB 2026.2.Hs, Human Phenotype Ontology

Members (65):
- NBN (nibrin)
- SLC19A1 (solute carrier family 19 member 1)
- POLD3 (DNA polymerase delta 3, accessory subunit)
- LCK (LCK proto-oncogene, Src family tyrosine kinase)
- TOM1 (target of myb1 membrane trafficking protein)
- IKZF2 (IKAROS family zinc finger 2)
- CD247 (CD247 molecule)
- IPO8 (importin 8)
- IL7R (interleukin 7 receptor)
- DSG1 (desmoglein 1)
- RAG2 (recombination activating 2)
- ZNF341 (zinc finger protein 341)
- GPC3 (glypican 3)
- NCKAP1L (NCK associated protein 1 like)
- KRT9 (keratin 9)
- COPZ1 (coat protein complex I subunit zeta 1)
- BACH2 (BACH transcriptional regulator 2)
- DOCK8 (dedicator of cytokinesis 8)
- BTK (Bruton tyrosine kinase)
- CDSN (corneodesmosin)
- STAT3 (signal transducer and activator of transcription 3)
- PGM3 (phosphoglucomutase 3)
- PDCD1 (programmed cell death 1)
- EXTL3 (exostosin like glycosyltransferase 3)
- CASP10 (caspase 10)
- DOCK11 (dedicator of cytokinesis 11)
- ADAM17 (ADAM metallopeptidase domain 17)
- IL21 (interleukin 21)
- STAT5B (signal transducer and activator of transcription 5B)
- IKBKG (inhibitor of nuclear factor kappa B kinase regulatory subunit gamma)
- IL2RA (interleukin 2 receptor subunit alpha)
- COL7A1 (collagen type VII alpha 1 chain)
- WAS (WASP actin nucleation promoting factor)
- STAT6 (signal transducer and activator of transcription 6)
- NSMCE3 (NSE3 component of SMC5/6 complex)
- KRT74 (keratin 74)
- CD40 (CD40 molecule)
- SPINK5 (serine peptidase inhibitor Kazal type 5)
- IRF4 (interferon regulatory factor 4)
- TRAF3 (TNF receptor associated factor 3)
- FOXP3 (forkhead box P3)
- ARPC5 (actin related protein 2/3 complex subunit 5)
- IL6R (interleukin 6 receptor)
- IRAK4 (interleukin 1 receptor associated kinase 4)
- FASLG (Fas ligand)
- TCF3 (transcription factor 3)
- DCLRE1C (DNA cross-link repair 1C)
- NFKBIA (NFKB inhibitor alpha)
- ITGAV (integrin subunit alpha V)
- TYK2 (tyrosine kinase 2)
- CD40LG (CD40 ligand)
- IL6ST (interleukin 6 cytokine family signal transducer)
- CARD11 (caspase recruitment domain family member 11)
- ADA (adenosine deaminase)
- MAN2B2 (mannosidase alpha class 2B member 2)
- CARD9 (caspase recruitment domain family member 9)
- EGFR (epidermal growth factor receptor)
- FAS (Fas cell surface death receptor)
- CARD10 (caspase recruitment domain family member 10)
- IL2RG (interleukin 2 receptor subunit gamma)
- ZAP70 (zeta chain of T cell receptor associated protein kinase 70)
- RAG1 (recombination activating 1)
- TOP2B (DNA topoisomerase II beta)
- TGFB1 (transforming growth factor beta 1)
- GPC4 (glypican 4)

Gene list: HP_ABNORMAL_CIRCULATING_IGE_CONCENTRATION
Abnormal circulating IgE concentration. An abnormal deviation from normal levels of IgE immunoglobulin in blood. []
Exact source: HP:0410241
